Transcription factor: Wwp1 (WW domain containing E3 ubiquitin protein ligase 1)
Species: Mus musculus
Database: TFLink, small- and large-scale evidence

Targets (1):
Trp53
